# autism

Organism: Homo sapiens
Source: Harmonizome dataset GeneRIF Biological Term Annotations
Set type: biological term
Association: gene-biological term associations from literature-supported statements describing functions of genes
Measurement: association by literature curation

A disorder beginning in childhood. It is marked by the presence of markedly abnormal or impaired development in social interaction and communication and a markedly restricted repertoire of activity and interest. Manifestations of the disorder vary greatly depending on the developmental level and chronological age of the individual. (DSM-IV). An autism spectrum disease that is a disorder of neural development characterized by impaired social interaction and communication, and by restricted and repetitive behavior observed in children before a child is three years old. (Experimental Factor Ontology, EFO_0003758)

Genes (306):
HOXA1, DLX2, STK39, GRIN2B, AKT1, HEPACAM, TPH1, PECAM1, PTGS2, NTF4, PEX7, SPP1, CNTNAP5, ADH4, CACNA1G, GABRA1, ROBO4, ROBO3, NLGN4Y, PLEKHG3, COPG2, SYN2, GSTM1, TBL1Y, GABBR1,
NRXN3, NRP2, SLC6A3, SCN2A, CNTNAP2, FASN, PRKAA1, ZNF385B, GDNF, PON1, ARNT2, PCDH19, MIF, CHDS3, SCAMP5, SHANK3, HRH2, SLC35A3, ADH7, DAB1, NFKB1, SEZ6L2, NRXN2, FNDC3A, MYT1L,
NLGN4X, MACROD2, PRKN, SELP, CD38, ZNF778, GABRA3, NEWENTRY, ITGB3, WNT1, FMR1, FAM120C, TPH2, HTR2A, BCKDHA, DLX1, EN2, TP53, GABRB3, DOCK4, SLC7A5, ADIPOQ, RETN, OXTR, RAB3A,
DBH, APC, DISC1, GABRA2, MEST, SRRM4, BDNF, FOXP2, IL1RAPL1, GABBR2, BST1, AUTS2, CALB1, MAOB, FA2H, ANKRD11, ATP1A1, NRCAM, LMX1B, CASP3, MOG, MBD5, MET, GABRD, FAN1,
CHD8, VEGFA, HLA-A, NGF, AHI1, ZNF214, BAIAP2, HFE, HOXD11, SLC6A4, GRIK2, HERC2, GLO1, NFIB, DAO, CUX1, ADH1A, ATP10A, GAD1, MBD1, LIN7B, DAOA, SHANK1, NDUFA5, FLT1,
ITGA4, NLGN3, NTF3, ADSL, LRFN5, AGAP1, GRM7, HAGH, KATNAL2, WNT2, GRN, ASMT, SLC19A1, CADM1, GTF2I, RYR3, SCT, ATP2B2, RYR2, HTR1A, REEP3, HOXD13, PTEN, TAC1, GABRA4,
MTF1, PRKCB, CADPS2, SNAP25, IMMP2L, PTK2, SYNGAP1, DPP4, DRD4, CACNA1H, MARK1, SLC9A6, SCN3A, DDC, FTH1, RBFOX1, NBEA, EIF4E, RAC1, PXDN, NLGN1, IL17A, GRIN2D, KCND2, DRD2,
ARX, DNAAF4, MTNR1B, CNTN4, MT1A, SLC25A12, MED12, GRIP1, MTOR, SCN1A, RORA, HLA-DRB1, SEMA5A, SEM1, TBR1, CYFIP1, NRXN1, MTNR1A, CELF6, MYH9, DMPK, SSTR5, PTCHD1, CHRNB2, GJA1,
ADRB2, AFP, TWIST1, CHRNA4, CHRNA7, CPA5, HTR2C, GRM5, TGFB1, EFHC2, HRH1, MEF2C, ADA, CHURC1, PCDHA@, UBE3A, OCRL, AUTS1, SYN1, GPHN, MECP2, DRD3, MIR137, ADH6, PPP1R1B,
ADH5, NPTX2, TSPAN7, HGF, CDH8, GABRR1, XG, ADH1B, TMLHE, HTR3C, GABRA5, LEP, DHFR, NOS1AP, PXN, ZNF407, HOXB1, OXT, ADNP, PAFAH1B1, MAGEL2, LRP2, C4B, CACNB2, MTHFD1,
HOXD12, PRODH, RPL10, ADH1C, ACE, HTR1B, SRC, CDH11, PHF8, GABRB1, SHH, ZNF804A, NTRK2, MTHFR, EGR2, CAMK4, GRIA2, MCPH1, MAOA, SLC9A9, ADIPQTL3, TDO2, UPP2, CABLES1, KDR,
DLX6, STS, AFF2, NOS2, ANK3, BCL2, JMJD1C, AVPR1A, CTSD, AR, CYP1A2, NSD1, GSTP1, CTNNB1, SHANK2, SLC11A2, STX1A, COMT, EIF1AY, RELN, WNK3, ARID1B, AQP4, DRD1, GSTT1,
EXT1, APOE, SLC1A1, APP, MLPH, EGF
